Set: LINC02188
Species: Homo sapiens
Database: Enrichr library lncHUB lncRNA Co-Expression
Set type: genes whose expression correlates most with the named gene across public RNA-seq samples
Resource: https://amp.pharm.mssm.edu/lnchub/

Genes (100):
SEC14L6, HAVCR1, CLEC18B, GLRX, TCN2, SMPDL3A, SFT2D2, ANGPTL4, EGLN3, TRABD2B, PFKP, SLC6A3, TGFA, CX3CL1, CLEC18A, IRX3, CYYR1, COL23A1, GALNT14, HILPDA, ANKRD33B, SLC3A1, SLC6A13, CNDP2, GAL3ST1,
TMEM37, BICC1, BARX2, SLC16A4, NPHP3-ACAD11, SERTAD4, ROPN1B, FLT1, COXFA4L2, QRFPR, TNFAIP6, NFIB, PLIN2, CDCA2, EN1, TNIP1, GABRP, ACAD11, SPAAR, ENPP3, RSU1, NOL3, PPP2R3A, EDN1, GRB10,
TMCC1, TAL2, SLCO4C1, ADSS1, TRPV4, WWTR1, GPR4, SLC28A1, ZNF395, BNIP3, ALPK2, KCTD9, TMEM140, ROPN1, SEMA5B, CLEC18C, FOXC2, INSIG2, FBXO17, C5orf46, INSR, ADGRL4, ARHGEF28, FBXO16, SLC15A4,
VCAM1, TM4SF18, UBA5, NPR3, ASPA, NNMT, KRABD3, CDK18, SLC17A3, SLC22A2, CUBN, ENPEP, POFUT4, BIVM, NRP1, CRIM1, ELF5, ESM1, BIVM-ERCC5, FOXJ3, DAB2, KSR1, UGT2A3, ANXA4, TLR3
